# Infection by Cryptococcus neoformans

Organism: Homo sapiens
Source: DisGeNET, all sources
Class: Disease or Syndrome

Score 0.1 to 0.3 (1):
CHIA

Score below 0.1, mostly text-mined (166):
TNF, CYP51A1, IFNG, DDX56, FAS, CSF2, FBP1, FKBP1A, FKBP1AP1, FKBP1AP2, FKBP1AP3, FKBP1AP4, IL6, IL17A, IL18, LAMC2, SOD1, TAP1, LYPLA1, SMUG1, CLEC6A, CLEC4D, ACTB, AGRP, ANXA2,
ANXA6, AQP1, ARG1, ATP6V0A1, CASP1, CD2, CD44, CDK8, CGA, RCC1, CHIT1, CLU, CCR5, SLC31A2, CP, CPS1, CTAA1, DNAH8, EPHA2, ERN1, FCGR2A, FCGR2B, FCGR3A, FCGR3B, HK2,
HSPA4, HSP90AA1, HTN3, ICAM1, IGHG3, IL4, IL5, IL9, ITGAL, ITGB2, RPSA, LGALS3, LGALS7, LNPEP, MBL2, MID1, MMP9, MPI, NFKB1, GNE, PCK1, SERPINB6, PITX2, PPARG, PRKAA1,
PRKAA2, PRKAB1, MAPK1, PSMD7, PTPRC, PTX3, RPS4X, CCL5, SLC6A1, SOAT1, SP1, SRM, STAT1, TGFBR1, TXN, SLC35A2, UGT1A, WAS, XPNPEP1, XPO1, CNBP, SLC30A1, TP63, PABPC4, ARTN,
ARHGEF2, HACD1, AURKB, S1PR2, ATG5, HDAC9, RABEPK, TCIRG1, LANCL1, KLHL41, YAP1, SLC9A6, CAP1, GLRX3, GNLY, SORBS1, PRPF8, EBNA1BP2, VPS45, EPB41L3, BRD4, ATP6V0A2, DNPEP, GORASP2, VCX,
VPS41, SLC39A1, SLC39A2, ATP6V0A4, MBL3P, MBTPS2, UGT1A10, UGT1A8, UGT1A7, UGT1A6, UGT1A5, UGT1A9, UGT1A4, UGT1A1, UGT1A3, SLC30A10, MIOX, UGGT1, CLEC7A, GORASP1, IPPK, ATG9A, SCD5, MINDY4, UBASH3B,
MLIP, IL33, NLRP3, IL31RA, SRXN1, SLC9B1, PLB1, SHOC1, ZFP1, NCR3, ARMH1, LGALS7B, FUT2BP, LINC01672, AK6, H3P28

UMLS: C0010414
